GCUUGUU
Gallus gallus, miEAA, miRBase Seed family mature

microRNAs (2):
- gga-miR-1632-5p
- gga-miR-1788-5p
